PMC9556788-mmc4.xlsx-DEPs In Con Vs HS-Gene Symbol MAP3K14
Homo sapiens, Enrichr library Rummagene kinases

Study: PMC9556788
Set type: gene sets mined from supplementary tables of open-access papers
Resource: https://rummagene.com/

Genes (115):
- PRP4K (pre-mRNA processing factor kinase PRP4K)
- UBE2V2 (ubiquitin conjugating enzyme E2 V2)
- ACP1 (acid phosphatase 1)
- BPHL (biphenyl hydrolase like)
- ST13 (ST13 Hsp70 interacting protein)
- HSP90AB1 (heat shock protein 90 alpha family class B member 1)
- AHSA1 (activator of HSP90 ATPase activity 1)
- ARMC10 (armadillo repeat containing 10)
- RBM39 (RNA binding motif protein 39)
- REEP5 (receptor accessory protein 5)
- SPR (sepiapterin reductase)
- SH3BGRL (SH3 domain binding glutamate rich protein like)
- CBX1 (chromobox 1)
- HDAC2 (histone deacetylase 2)
- ST13P4 (ST13, Hsp70 interacting protein pseudogene 4)
- SUCLG1 (succinate-CoA ligase GDP/ADP-forming subunit alpha)
- ACLY (ATP citrate lyase)
- CSNK2A3 (casein kinase 2 alpha 3)
- SRP68 (signal recognition particle 68)
- YBX1 (Y-box binding protein 1)
- EHD2 (EH domain containing 2)
- INPP1 (inositol polyphosphate-1-phosphatase)
- SEC23B (SEC23 homolog B, COPII component)
- BLVRB (biliverdin reductase B)
- NT5C3A (5'-nucleotidase, cytosolic IIIA)
- MYO1C (myosin IC)
- UBE2L6 (ubiquitin conjugating enzyme E2 L6)
- SPTBN1 (spectrin beta, non-erythrocytic 1)
- AKR1A1 (aldo-keto reductase family 1 member A1)
- SLC25A11 (solute carrier family 25 member 11)
- ADH5 (alcohol dehydrogenase 5 (class III), chi polypeptide)
- GDI1 (GDP dissociation inhibitor 1)
- HSPE1 (heat shock protein family E (Hsp10) member 1)
- EIF4A2 (eukaryotic translation initiation factor 4A2)
- FH (fumarate hydratase)
- RPS7 (ribosomal protein S7)
- SYMPK (symplekin scaffold protein)
- PPP1R7 (protein phosphatase 1 regulatory subunit 7)
- ISOC1 (isochorismatase domain containing 1)
- NDRG1 (N-myc downstream regulated 1)
- HDGF (heparin binding growth factor)
- RPS6 (ribosomal protein S6)
- TM9SF2 (transmembrane 9 superfamily member 2)
- CLIC4 (CLIC family member 4)
- HSPD1 (heat shock protein family D (Hsp60) member 1)
- AK3 (adenylate kinase 3)
- TFAM (transcription factor A, mitochondrial)
- C1QBP (complement C1q binding protein)
- TPK1 (thiamin pyrophosphokinase 1)
- HIP1R (huntingtin interacting protein 1 related)
- IDH2 (isocitrate dehydrogenase (NADP(+)) 2)
- ABAT (4-aminobutyrate aminotransferase)
- MARS1 (methionyl-tRNA synthetase 1)
- NT5DC1 (5'-nucleotidase domain containing 1)
- STIP1 (stress induced phosphoprotein 1)
- SUOX (sulfite oxidase)
- ST13P5 (ST13, Hsp70 interacting protein pseudogene 5)
- CYRIB (CYFIP related Rac1 interactor B)
- CD44 (CD44 molecule (IN blood group))
- CACYBP (calcyclin binding protein)
- SDHB (succinate dehydrogenase complex iron sulfur subunit B)
- COMMD9 (COMM domain containing 9)
- FGA (fibrinogen alpha chain)
- CSNK2A1 (casein kinase 2 alpha 1)
- IARS2 (isoleucyl-tRNA synthetase 2, mitochondrial)
- CFB (complement factor B)
- FKBP4 (FKBP prolyl isomerase 4)
- PSPC1 (paraspeckle component 1)
- POR (cytochrome p450 oxidoreductase)
- VPS36 (vacuolar protein sorting 36 homolog)
- TRA2B (transformer 2 beta homolog)
- TRIM21 (tripartite motif containing 21)
- LRRFIP2 (LRR binding FLII interacting protein 2)
- HSP90AB3P (heat shock protein 90 alpha family class B member 3, pseudogene)
- DYNC1LI1 (dynein cytoplasmic 1 light intermediate chain 1)
- XPO1 (exportin 1)
- TSLIG3B (tRNA splicing ligase complex subunit 3B)
- HSP90AA4P (heat shock protein 90 alpha family class A member 4, pseudogene)
- LYPD8 (LY6/PLAUR domain containing 8)
- AP1S1 (adaptor related protein complex 1 subunit sigma 1)
- PTPN6 (protein tyrosine phosphatase non-receptor type 6)
- SRSF7 (serine and arginine rich splicing factor 7)
- HSPB1 (heat shock protein family B (small) member 1)
- AGMAT (agmatinase (putative))
- MSH6 (mutS homolog 6)
- PPM1F (protein phosphatase, Mg2+/Mn2+ dependent 1F)
- STOM (stomatin)
- SQOR (sulfide quinone oxidoreductase)
- HSP90AA1 (heat shock protein 90 alpha family class A member 1)
- PYGB (glycogen phosphorylase B)
- STRAP (serine/threonine kinase receptor associated protein)
- NPEPPS (aminopeptidase puromycin sensitive)
- PSME1 (proteasome activator subunit 1)
- SURF4 (surfeit 4)
- LMNB2 (lamin B2)
- NOP58 (NOP58 ribonucleoprotein)
- SPINK1 (serine peptidase inhibitor Kazal type 1)
- PLPBP (pyridoxal phosphate binding protein)
- GOLPH3 (golgi phosphoprotein 3)
- TUFM (Tu translation elongation factor, mitochondrial)
- FGB (fibrinogen beta chain)
- ACADL (acyl-CoA dehydrogenase long chain)
- FLII (FLII actin remodeling protein)
- OLFM4 (olfactomedin 4)
- GRIPAP1 (GRIP1 associated protein 1)
- CAT (catalase)
- HSPA1A (heat shock protein family A (Hsp70) member 1A)
- NT5C (5', 3'-nucleotidase, cytosolic)
- CARHSP1 (calcium regulated heat stable protein 1)
- LXN (latexin)
- C4BPA (complement component 4 binding protein alpha)
- QARS1 (glutaminyl-tRNA synthetase 1)
- SARNP (SAP domain containing ribonucleoprotein)
- NAPA (NSF attachment protein alpha)
- TRIM31 (tripartite motif containing 31)
